# Li Fraumeni syndrome

Organism: Homo sapiens
Source: Enrichr library Rare Diseases AutoRIF Gene Lists
Set type: genes associated with a disease
Resource: https://amp.pharm.mssm.edu/geneshot/

Genes (111):
- XPA (XPA, DNA damage recognition and repair factor)
- PTEN (phosphatase and tensin homolog)
- CDH1 (cadherin 1)
- DDX41 (DEAD-box helicase 41)
- TP53 (tumor protein p53)
- MLH1 (mutL homolog 1)
- SP1 (Sp1 transcription factor)
- CD4 (CD4 molecule)
- RAD51 (RAD51 recombinase)
- CDK4 (cyclin dependent kinase 4)
- USP7 (ubiquitin specific peptidase 7)
- EGFR (epidermal growth factor receptor)
- RET (ret proto-oncogene)
- CEBPA (CCAAT enhancer binding protein alpha)
- DCC (DCC netrin 1 receptor)
- MYC (MYC proto-oncogene, bHLH transcription factor)
- STK11 (serine/threonine kinase 11)
- BLM (BLM RecQ like helicase)
- TP63 (tumor protein p63)
- MEN1 (menin 1)
- SDHC (succinate dehydrogenase complex subunit C)
- ERBB2 (erb-b2 receptor tyrosine kinase 2)
- DICER1 (dicer 1, ribonuclease III)
- MUTYH (mutY DNA glycosylase)
- GAN (gigaxonin)
- CDKN1A (cyclin dependent kinase inhibitor 1A)
- PRKAR1A (protein kinase cAMP-dependent type I regulatory subunit alpha)
- CDKN2B (cyclin dependent kinase inhibitor 2B)
- XPC (XPC complex subunit, DNA damage recognition and repair factor)
- WT1 (WT1 transcription factor)
- CDKN1C (cyclin dependent kinase inhibitor 1C)
- CGA (glycoprotein hormones, alpha polypeptide)
- SMARCB1 (SWI/SNF related BAF chromatin remodeling complex subunit B1)
- CTNNB1 (catenin beta 1)
- NOTCH3 (notch receptor 3)
- MSH2 (mutS homolog 2)
- PDE11A (phosphodiesterase 11A)
- IRF7 (interferon regulatory factor 7)
- NANOG (Nanog homeobox)
- MYCN (MYCN proto-oncogene, bHLH transcription factor)
- RUNX1 (RUNX family transcription factor 1)
- CDKN2A (cyclin dependent kinase inhibitor 2A)
- CKAP4 (cytoskeleton associated protein 4)
- NSF (N-ethylmaleimide sensitive factor, vesicle fusing ATPase)
- BAD (BCL2 associated agonist of cell death)
- ETV6 (ETS variant transcription factor 6)
- DDB2 (damage specific DNA binding protein 2)
- PMS2 (PMS1 homolog 2, mismatch repair system component)
- ACCS (1-aminocyclopropane-1-carboxylate synthase homolog (inactive))
- CDKN1B (cyclin dependent kinase inhibitor 1B)
- CHEK2 (checkpoint kinase 2)
- CDS1 (CDP-diacylglycerol synthase 1)
- CPD (carboxypeptidase D)
- AHSA1 (activator of HSP90 ATPase activity 1)
- GATA2 (GATA binding protein 2)
- MCC (MCC regulator of Wnt signaling pathway)
- MAP3K1 (mitogen-activated protein kinase kinase kinase 1)
- BRAF (B-Raf proto-oncogene, serine/threonine kinase)
- KIT (KIT proto-oncogene, receptor tyrosine kinase)
- BRCA2 (BRCA2 DNA repair associated)
- BLID (BH3-like motif containing, cell death inducer)
- KRAS (KRas proto-oncogene, GTPase)
- FH (fumarate hydratase)
- BAX (BCL2 associated X, apoptosis regulator)
- BIRC5 (baculoviral IAP repeat containing 5)
- SDHB (succinate dehydrogenase complex iron sulfur subunit B)
- NF1 (neurofibromin 1)
- GNA11 (G protein subunit alpha 11)
- ATR (ATR checkpoint kinase)
- MDM2 (MDM2 proto-oncogene)
- CYP19A1 (cytochrome P450 family 19 subfamily A member 1)
- VHL (von Hippel-Lindau tumor suppressor)
- RB1 (RB transcriptional corepressor 1)
- PGD (phosphogluconate dehydrogenase)
- EXT1 (exostosin glycosyltransferase 1)
- FAP (fibroblast activation protein alpha)
- BCR (BCR activator of RhoGEF and GTPase)
- NF2 (NF2, moesin-ezrin-radixin like (MERLIN) tumor suppressor)
- PCNA (proliferating cell nuclear antigen)
- WRN (WRN RecQ like helicase)
- SDHD (succinate dehydrogenase complex subunit D)
- ANKRD26 (ankyrin repeat domain 26)
- BAP1 (BRCA1 associated deubiquitinase 1)
- EPCAM (epithelial cell adhesion molecule)
- ANG (angiogenin)
- SMAD4 (SMAD family member 4)
- CDC25C (cell division cycle 25C)
- PALM (paralemmin)
- MMUT (methylmalonyl-CoA mutase)
- IDH1 (isocitrate dehydrogenase (NADP(+)) 1)
- YAP1 (Yes1 associated transcriptional regulator)
- MTOR (mechanistic target of rapamycin kinase)
- RECQL4 (RecQ like helicase 4)
- APC (APC regulator of Wnt signaling pathway)
- ATM (ATM serine/threonine kinase)
- TERT (telomerase reverse transcriptase)
- ALK (ALK receptor tyrosine kinase)
- CDK2 (cyclin dependent kinase 2)
- POT1 (protection of telomeres 1)
- BRCA1 (BRCA1 DNA repair associated)
- STS (steroid sulfatase)
- PML (PML nuclear body scaffold)
- CASP3 (caspase 3)
- MDM4 (MDM4 regulator of p53)
- IGFBP3 (insulin like growth factor binding protein 3)
- MSH6 (mutS homolog 6)
- PIK3CA (phosphatidylinositol-4,5-bisphosphate 3-kinase catalytic subunit alpha)
- PALB2 (partner and localizer of BRCA2)
- BRIP1 (BRCA1 interacting DNA helicase 1)
- POLE (DNA polymerase epsilon, catalytic subunit)
- SOX2 (SRY-box transcription factor 2)
